regulation of B cell receptor signaling pathway (GO:0050855)
Homo sapiens, miEAA, GO Annotations indirect mature

microRNAs (72):
- hsa-let-7a-5p
- hsa-let-7b-5p
- hsa-let-7c-5p
- hsa-let-7d-5p
- hsa-let-7e-5p
- hsa-let-7f-5p
- hsa-let-7g-5p
- hsa-let-7i-5p
- hsa-miR-1-3p
- hsa-miR-10b-3p
- hsa-miR-122-5p
- hsa-miR-1304-3p
- hsa-miR-143-5p
- hsa-miR-155-5p
- hsa-miR-181a-5p
- hsa-miR-187-5p
- hsa-miR-205-5p
- hsa-miR-216b-3p
- hsa-miR-221-3p
- hsa-miR-222-3p
- hsa-miR-27a-3p
- hsa-miR-27b-3p
- hsa-miR-30a-5p
- hsa-miR-30b-5p
- hsa-miR-30c-5p
- hsa-miR-30d-5p
- hsa-miR-30e-5p
- hsa-miR-3122
- hsa-miR-3135b
- hsa-miR-3148
- hsa-miR-32-3p
- hsa-miR-329-3p
- hsa-miR-362-3p
- hsa-miR-3622b-5p
- hsa-miR-3652
- hsa-miR-3913-5p
- hsa-miR-3941
- hsa-miR-4278
- hsa-miR-4330
- hsa-miR-4430
- hsa-miR-4458
- hsa-miR-4500
- hsa-miR-450a-1-3p
- hsa-miR-4639-3p
- hsa-miR-4643
- hsa-miR-466
- hsa-miR-4668-5p
- hsa-miR-4672
- hsa-miR-4716-3p
- hsa-miR-4731-3p
- hsa-miR-4789-3p
- hsa-miR-4789-5p
- hsa-miR-4801
- hsa-miR-504-3p
- hsa-miR-548c-3p
- hsa-miR-548v
- hsa-miR-564
- hsa-miR-5693
- hsa-miR-5698
- hsa-miR-603
- hsa-miR-624-3p
- hsa-miR-625-5p
- hsa-miR-628-5p
- hsa-miR-6499-3p
- hsa-miR-6513-5p
- hsa-miR-6732-5p
- hsa-miR-6794-3p
- hsa-miR-6794-5p
- hsa-miR-6805-5p
- hsa-miR-8485
- hsa-miR-891a-3p
- hsa-miR-98-5p
